Organism: Homo sapiens
Source: miEAA, miRBase Seed family mature

microRNAs (1):
- hsa-miR-1537-5p

microRNA set: GCUGUAA
